Isolated partial colobomatous microphthalmia
Homo sapiens, Orphanet rare diseases and associated genes

Identifier: ORPHA:730721
Parent terms: is a Isolated colobomatous microphthalmia

Associated genes (1):
- SHH (sonic hedgehog signaling molecule): disease-causing germline mutation(s), PMID:12503095
